ZNF341 (zinc finger protein 341)
Homo sapiens, ChEA3 tissue library, ovary

Content: genes co-expressed with the factor in samples of this tissue

Co-expressed genes (300):
CYP2D8P, AQP12B, SEPTIN12, MUC5B, POU4F2, KLF2P3, PRM2, ZBTB48, IGKV1D-42, MKRN3, OR56A7P, RCBTB2P1, RP3-486D24.1, RP11-777B9.1, TCEAL5, RP11-187E13.3, BRSK1, IGHV3-75, HNRNPLP1, RP11-25J3.2, ADAM20P3, MIMS3P, RP11-400G3.3, EI24P3, DHRS7C,
MINDY1, GALP, RP11-430G17.1, SSR1P2, RP11-485B17.10, RPSAP68, OR4A43P, ACTG1P23, RP11-306I1.1, CTC-490E21.13, RP11-391J13.1, MLECP1, LHB, RP11-758H6.1, MTATP6P4, DDX11L8, H3P38, OR7E26P, HMGB1P17, RP6-127F18.2, CTD-2593A12.3, RP11-323K10.1, RGS14, RP11-487I5.4, RP11-504E21.1,
SAP18P3, MBL3P, ASS1P5, RP11-560B16.5, MAPRE1P1, OR4A7P, THAP12P4, NECAP1P2, CCKAR, HNRNPKP1, RP11-1167A19.6, AL590763.5, MTHFD2P7, RP11-210K20.6, SLC34A3, SMIM2, RP11-216N21.1, CFAP65, LCNL1, AP001425.14, OR4D5, AC005307.3, BRD9P1, RPS5P3, RP11-420O16.2,
RP11-345E19.2, SPACA5, TMEM191C, KANK3, OPRPN, RP11-546B8.3, OR7A3P, RP11-383G6.4, AMDHD2, AC241377.1, FOXN1, CTD-2315A10.2, MAGEE2, IGHV1OR16-2, OR7E35P, RP11-794C22.2, RP11-440D17.2, CTD-2299E8.1, MAGEB10, PEBP4, AC005040.3, API5P1, RP11-318K12.1, MIPEPP1, SNX18P7,
KRT18P55, CHRM1, OR3A3, RNF152P1, RP11-465I4.3, SIGLECL1, HMGB3P11, RIPOR3, ARHGAP23P1, RP11-314N2.2, RP11-608O8.2, RP11-629F19.1, ZNF324, CACNA1I, CNPY1, NBPF22P, HTR5BP, LINGO3, TCERG1L, RGSL1, RP11-72I18.1, HMGB3P22, HNRNPA1P28, CCR10, PTGER1,
LAT, RPS4XP14, XRCC6P2, RP11-555K2.2, FAAP24, CACNB1, PRM3, ROPN1B, PRDM16, RP11-277J24.1, AC007237.2, MDGA2, PGBD4P2, NELFA, RPL12P6, CDH9, KRT16P1, RP11-737O24.3, CEACAM7, PKD1L3, KCNS2, GEMIN8P2, CHRM5, MLC1, RP11-1003J3.1,
RAD23BP2, MYO15B, RTEL1-TNFRSF6B, PRAMEF1, PFKL, TRAV10, RUNX3, RP1-13D10.2, RP11-497J7.4, GPR42, AC017028.1, UGT1A11P, ACTG1P4, OVOL3, MTNR1A, IQUB, ZSWIM4, TEX26, LRFN3, GAPDHP24, EMC10, RUNDC3A, LFNG, DBIL5P2, FSCN2,
RP11-2I17.1, INTS15, CPA1, GOLGA6L22, FAM149B1P1, SIGLEC9, BRF1, CICP9, CICP14, SRRM5, FAM231B, DNMT3L, SNX21, DSPP, SUCLA2P2, DIP2C-AS1, NHLH1, RP11-624D20.1, MTCO3P16, PTGES2, GAB4, INCA1, MICALL2, SIX5, TMEM187,
TEP1, DGKZ, POM121L4P, EIF3FP1, PRAMEF18, TOP3B, PPP1R17, ST13P11, NIPSNAP3B, OR7E103P, ALG1L10P, LMX1B, AC090958.1, AKIP1, SLC10A2, PRR5, WDR93, CRNN, RP11-123C21.2, CLEC1B, RP11-257K9.8, RP11-65N13.6, XXCOS-LUCA11.5, UPP2, PLEKHF1,
HSD17B1P1, TNFRSF25, RP3-391O22.3, KCNH7, OR7E59P, RP11-346I3.2, UGT3A1, MAD1L1, KRT18P54, RHOQP1, EXD3, POTED, RLN3, TRMT61A, PCNX3, SLC44A3, CERS3, RP11-398A8.1, ZNF513, PEX10, ZNF568, RP11-452D2.2, ALG12, MOXD2P, LRRC14B,
HNRNPA1P40, C1orf159, DENND4B, CBY3, ITGB4, RPL3L, RP11-153I24.5, MISFA, TNK2, CUX2, CSAG2, SUSD2, HCRTR2, RP3-406C18.2, ANP32CP, KCNT1, TTLL2, NTN5, RILPL1, MUC22, SLC7A5P1, GPR173, TSSK1B, FLG, PVALEF,
SRRM4, MYL6P4, SERPINA12, LMTK1, MYPOP, PLA2G1B, RP11-147B8.4, ZMIZ2, PRDM15, AC012358.4, RP4-701O16.5, RP11-146F11.4, PGF, NRIP2, RP11-350G24.2, GDNF, C16orf95, DNAJC5, BRD4, RP11-631M21.7, BCL7A, VN1R21P, PROX1, ESPN, CC2D1A
